protein deacetylation (GO:0006476)
Rattus norvegicus, miEAA, GO Annotations indirect mature

microRNAs (6):
- rno-miR-138-5p
- rno-miR-140-5p
- rno-miR-200a-3p
- rno-miR-34a-5p
- rno-miR-93-5p
- rno-miR-9a-5p
